monoamine:proton antiporter activity
Mus musculus, Gene Ontology annotations

Enables the transfer of a solute or solutes from one side of a membrane to the other according to the reaction: H+(out) + monoamine(in) = H+(in) + monoamine(out).

Identifier: GO:0015311
Synonyms: monoamine:hydrogen antiporter activity
Parent terms: is a monoamine transmembrane transporter activity; is a proton transmembrane transporter activity; is a antiporter activity
Aspect: molecular function
Evidence codes: IBA biological aspect of ancestor; IDA direct assay; IEA electronic annotation; ISO sequence orthology; ISS sequence or structural similarity

Genes annotated directly (4):
- Slc18a1 (solute carrier family 18 (vesicular monoamine), member 1): enables, IDA PMID:21712771; IBA; ISO; IEA
- Slc18a2 (solute carrier family 18 (vesicular monoamine), member 2): enables, IBA; ISO; IEA
- Slc18a3 (solute carrier family 18 (vesicular monoamine), member 3): enables, IBA; ISO
- Slc18b1 (solute carrier family 18, subfamily B, member 1): enables, ISS; IBA
